Organism: Danio rerio
Source: Alliance of Genome Resources disease annotations
Evidence codes: IEA electronic annotation

Associated genes (1):
- psmg2 (proteasome (prosome, macropain) assembly chaperone 2): implicated via orthology, IEA based on PSMG2 (Hsa)

Disease: proteosome-associated autoinflammatory syndrome 4
A proteasome-associated autoinflammatory syndrome that is characterized by onset of panniculitis and erythematous skin lesions in early infancy with variable features of lymphadenopathy, myositis, delayed motor and speech development and autoimmune features and that has material basis in compound heterozygous mutation in the PSMG2 gene on chromosome 18p11.
Identifier: DOID:0060915
Synonyms: PRAAS4; PROTEASOME-ASSOCIATED AUTOINFLAMMATORY SYNDROME 4; PSMG2-RELATED CONDITION
Parent terms: is a autosomal recessive disease; is a proteasome-associated autoinflammatory syndrome
